Relations of Homo sapiens MMP8 in curated interaction databases, through Pathway Commons

MMP8 interacts with ACAN (HPRD) [PMID 8216228]; BCAN (BioGRID/HPRD) [PMID 10986281]; CCL2 (HPRD) [PMID 12149192]; FBXO7 (BioGRID) [PMID 27503909]; GNG8 (BioGRID) [PMID 33961781]; KLK10 (BioGRID) [PMID 33961781]; MAX (BIND) [PMID 12808131]; MYC (BIND) [PMID 12808131]; RHBDD1 (BioGRID) [PMID 33961781]; TAF1 (BIND) [PMID 12808131]; TFPI (HPRD) [PMID 12117418]; TIMP2 (HPRD) [PMID 10353844]; UBE2O (BioGRID) [PMID 36273042]; UMOD (HPRD) [PMID 8397318].